GO term: prostaglandin secretion
Species: Macaca mulatta
Database: Gene Ontology annotations
Description: The regulated release of a prostaglandin, any of a group of biologically active metabolites which contain a cyclopentane ring, from a cell or a tissue.
Identifier: GO:0032310
Parent terms: is a prostaglandin transport; is a signal release; is a icosanoid secretion; is a lipid export from cell
Aspect: biological process
Evidence codes: IEA electronic annotation; ISS sequence or structural similarity

Genes annotated directly (2):
- LEP (leptin): involved in, IEA; ISS
- NOS2 (nitric oxide synthase 2): involved in, IEA; ISS
